Set: Integral component of lumenal side of endoplasmic reticulum membrane
Species: Homo sapiens
Database: Enrichr library Jensen COMPARTMENTS
Set type: proteins located in a subcellular compartment
Resource: http://compartments.jensenlab.org/

Genes (21):
- BCAP31 (B cell receptor associated protein 31)
- CANX (calnexin)
- CD74 (CD74 molecule)
- HLA-A (major histocompatibility complex, class I, A)
- HLA-B (major histocompatibility complex, class I, B)
- HLA-C (major histocompatibility complex, class I, C)
- HLA-DPA1 (major histocompatibility complex, class II, DP alpha 1)
- HLA-DPB1 (major histocompatibility complex, class II, DP beta 1)
- HLA-DQA2 (major histocompatibility complex, class II, DQ alpha 2)
- HLA-DRA (major histocompatibility complex, class II, DR alpha)
- HLA-DRB1 (major histocompatibility complex, class II, DR beta 1)
- HLA-DRB5 (major histocompatibility complex, class II, DR beta 5)
- HLA-E (major histocompatibility complex, class I, E)
- HLA-F (major histocompatibility complex, class I, F)
- HLA-G (major histocompatibility complex, class I, G)
- HM13 (histocompatibility minor 13)
- PKD2 (polycystin 2, transient receptor potential cation channel)
- SPPL2A (signal peptide peptidase like 2A)
- SPPL2C (signal peptide peptidase like 2C)
- SPPL3 (signal peptide peptidase like 3)
- TAPBP (TAP binding protein)
